glycylpeptide N-tetradecanoyltransferase activity
Rattus norvegicus, Gene Ontology annotations

Catalysis of the reaction: tetradecanoyl-CoA + glycyl-peptide = CoA + N-tetradecanoylglycyl-peptide.

Identifier: GO:0004379
Synonyms: N-myristoyltransferase activity
Parent terms: is a myristoyltransferase activity
Aspect: molecular function
Evidence codes: IBA biological aspect of ancestor; IEA electronic annotation; ISO sequence orthology; ISS sequence or structural similarity; TAS traceable author statement

Genes annotated directly (2):
- Nmt2 (N-myristoyltransferase 2): enables, TAS PMID:11731439; IEA; ISO
- Nmt1 (N-myristoyltransferase 1): enables, IEA; ISS; IBA; ISO
